Organism: Mus musculus
Source: Gene Ontology annotations
Aspect: biological process
Evidence codes: IBA biological aspect of ancestor; IDA direct assay; IEA electronic annotation; IMP mutant phenotype; ISO sequence orthology; ISS sequence or structural similarity; TAS traceable author statement

Genes annotated directly (21):
- Flvcr1 (feline leukemia virus subgroup C cellular receptor 1): involved in, IEA
- Ppox (protoporphyrinogen oxidase): acts upstream of or within, IDA PMID:3346226 | involved in, ISS; IBA; ISO; IEA
- Atp5if1 (ATP synthase inhibitory factor subunit 1): involved in, IMP PMID:23135403; IBA
- Tmem14c (transmembrane protein 14C): acts upstream of or within, IMP PMID:25157825 | involved in, IBA
- Snx3 (sorting nexin 3): acts upstream of or within, ISO PMID:23416069
- Cpox (coproporphyrinogen oxidase): acts upstream of or within, IDA PMID:8407975 | involved in, IBA; ISO; IEA
- Fxn (frataxin): involved in, IEA; ISO
- Slc11a2 (solute carrier family 11 (proton-coupled divalent metal ion transporters), member 2): acts upstream of or within, IMP (occurs in reticulocyte) PMID:11739192
- Abcg2 (ATP binding cassette subfamily G member 2 (Junior blood group)): acts upstream of or within, IMP PMID:20829509
- Alas1 (aminolevulinic acid synthase 1): involved in, IBA
- Pgrmc1 (progesterone receptor membrane component 1): involved in, ISS; IEA; ISO
- Fech (ferrochelatase): acts upstream of or within, TAS PMID:12149233; IDA PMID:15496139; IMP PMID:16306232; IDA PMID:16503645; 2 more | involved in, IDA PMID:27599036; IEA; IBA; ISO
- Urod (uroporphyrinogen decarboxylase): acts upstream of or within, IMP PMID:17360334 | involved in, IBA
- Alas2 (aminolevulinic acid synthase 2, erythroid): involved in, IMP PMID:9446639; IBA
- Alad (aminolevulinate, delta-, dehydratase): acts upstream of or within, IDA PMID:14050799; IDA PMID:4959158; IDA PMID:4981581 | involved in, ISS; IBA; ISO; IEA
- Cox10: involved in, IEA
- Hmbs (hydroxymethylbilane synthase): involved in, IBA; IEA; ISO
- Hnf1a (HNF1 homeobox A): acts upstream of or within, IMP PMID:10617683
- Abcb10 (ATP-binding cassette, sub-family B member 10): involved in, IMP PMID:24421385
- Hemgn (hemogen): acts upstream of or within, ISS PMID:35297980
- Uros (uroporphyrinogen III synthase): involved in, IEA; ISO

Further genes annotated to more specific terms (1):
Cox15

GO term: heme biosynthetic process
The chemical reactions and pathways resulting in the formation of heme, any compound of iron complexed in a porphyrin (tetrapyrrole) ring, from less complex precursors.
Identifier: GO:0006783
Synonyms: haem biosynthesis; haem biosynthetic process; heme anabolism; heme biosynthesis; heme formation; heme synthesis
Parent terms: is a porphyrin-containing compound biosynthetic process; is a heme metabolic process; is a pigment biosynthetic process
Child terms with annotated genes: heme A biosynthetic process (10); heme B biosynthetic process (10)
